Organism: Sus scrofa
Source: Gene Ontology annotations
Aspect: biological process
Evidence codes: IBA biological aspect of ancestor; IEA electronic annotation; ISS sequence or structural similarity

Genes annotated directly (4):
- CCKAR (cholecystokinin A receptor): involved in, IBA
- SCG5 (secretogranin V): involved in, IBA; IEA; ISS
- ANXA1 (annexin A1): involved in, IEA; ISS
- HTR1A (5-hydroxytryptamine receptor 1A): involved in, IEA

Further genes annotated to more specific terms (114):
ARRB1, EFNA5, MTNR1B, CRHBP, PLA2G3, SSTR3, NKX3-1, SLC2A2, TNF, G6PC2, GCG, GALR1, DOC2B, INHBB, MLXIPL, SIRT4, IL1B, SOX11, CRY1, STXBP4, RAB11FIP3, SPP1, BLK, SRI, SNX4,
TFAP2B, NR1D1, RPH3AL, BRSK2, ALOX5, TCF7L2, C1QTNF1, TRPM5, RBP4, HNF4A, EDN1, C1QTNF3, PDX1, INHBA, VAMP8, KCNB1, CAPN10, MCU, CHD7, ABCA12, HFE, NPY, NMB, HADH, IL6,
GHRL, ADCY8, GPER1, SLC9B2, SOX4, SSTR2, NNAT, ADCY5, KCNJ11, CCN3, ZBED6, NOS2, CACNA2D1, LRRC8A, RFX3, ISL1, FOXO1, SRRM3, CELA2, HTR2C, AACS, TP53, CRHR1, VAMP7, RFX6,
CRY2, ADRA2A, GRP, ABCC8, CRH, GAL, SLC8B1, CACNG4, NR1H4, INHA, FGG, IRS1, LEP, PPP3CB, ADCYAP1, BAIAP3, KCNK9, IRS2, CCL5, SSTR5, STX4, IFNG, PASK, TM7SF3, GNAQ,
CHGA, PIM3, F1RTW1, C2CD2L, SYT7, GJA1, TNFSF11, PLA2G6, UCN, NPVF, GIP, NEUROD1, ALDOA, TFR2

GO term: regulation of hormone secretion
Any process that modulates the frequency, rate or extent of the regulated release of a hormone from a cell.
Identifier: GO:0046883
Parent terms: is a regulation of cell communication; is a regulation of hormone levels; is a regulation of signaling; is a regulation of secretion by cell
Regulates: regulates hormone secretion
Child terms with annotated genes: regulation of gonadotropin secretion (6); positive regulation of hormone secretion (64); negative regulation of hormone secretion (27); regulation of adiponectin secretion (2); regulation of peptide hormone secretion (92); regulation of histamine secretion by mast cell (4); regulation of steroid hormone secretion (15); regulation of testosterone secretion (1)
